TG(20:4(8Z,11Z,14Z,17Z)/22:0/20:4(8Z,11Z,14Z,17Z))
Homo sapiens, Harmonizome dataset HMDB Metabolites of Enzymes

Link: http://www.hmdb.ca/metabolites/HMDB55561
Set type: metabolite
Association: protein-metabolite associations by manual literature curation
Measurement: association by literature curation

Genes (34):
- APOA1 (apolipoprotein A1)
- APOA4 (apolipoprotein A4)
- APOA5 (apolipoprotein A5)
- APOB (apolipoprotein B)
- APOC3 (apolipoprotein C3)
- APOE (apolipoprotein E)
- CD36 (CD36 molecule (CD36 blood group))
- CEL (carboxyl ester lipase)
- CES1 (carboxylesterase 1)
- CETP (cholesteryl ester transfer protein)
- CPT1A (carnitine palmitoyltransferase 1A)
- CPT1B (carnitine palmitoyltransferase 1B)
- CPT2 (carnitine palmitoyltransferase 2)
- DGAT1 (diacylglycerol O-acyltransferase 1)
- DGAT2 (diacylglycerol O-acyltransferase 2)
- LIPA (lipase A, lysosomal acid type)
- LIPC (lipase C, hepatic type)
- LIPE (lipase E, hormone sensitive type)
- LIPF (lipase F, gastric type)
- LIPG (lipase G, endothelial type)
- LPL (lipoprotein lipase)
- MGLL (monoglyceride lipase)
- MOGAT1 (monoacylglycerol O-acyltransferase 1)
- MOGAT2 (monoacylglycerol O-acyltransferase 2)
- MOGAT3 (monoacylglycerol O-acyltransferase 3)
- MTTP (microsomal triglyceride transfer protein)
- P4HB (prolyl 4-hydroxylase subunit beta)
- PLB1 (phospholipase B1)
- PNLIP (pancreatic lipase)
- PNLIPRP1 (pancreatic lipase related protein 1)
- PNLIPRP2 (pancreatic lipase related protein 2 (gene/pseudogene))
- PNPLA3 (patatin like domain 3, 1-acylglycerol-3-phosphate O-acyltransferase)
- PNPLA4 (patatin like domain 4, phospholipase and triacylglycerol lipase)
- SLC27A1 (solute carrier family 27 member 1)
